Organism: Xenopus tropicalis
Source: Gene Ontology annotations
Aspect: biological process
Evidence codes: IBA biological aspect of ancestor

Genes annotated directly (1):
- lamp2 (lysosomal-associated membrane protein 2): involved in, IBA

GO term: protein targeting to lysosome involved in chaperone-mediated autophagy
The targeting of a protein to the lysosome process in which an input protein binds to a chaperone and subsequently to a lysosomal receptor.
Identifier: GO:0061740
Parent terms: is a protein targeting to lysosome; is a protein targeting to vacuole involved in autophagy; part of chaperone-mediated autophagy
